Organism: Homo sapiens
Source: ChEA3 tissue library, endocrine glands
Content: genes co-expressed with the factor in samples of this tissue

Co-expressed genes (300):
DEPDC4, CATSPER2, RP11-617J18.1, RP11-324H7.1, TIPE3, NIM1K, CTD-2651B20.5, LLNLF-187D8.1, GBP6, RP11-722G7.1, ST8SIA1, SCRG1, ITPRIPL1, APOOL, FFAR4, TPH1, ADGRD2, STK33P1, BLOC1S1, BUB1B, C10orf67, DAZL, ZNF302, PDCD4, RP11-551L14.4,
ESRRB, SPANXN1, B3GAT2, AKAP5, CFAP251, NCALD, GDPGP1, CD33, DUSP28, KAT7, AGXT, FAM110D, CYP2C19, HNF4A, RP11-566K19.12, NDST4, XAGE5, SLC52A1, RPL21P10, SLC7A3, SV2C, DFFB, RPL34P1, ANKS4B, SPIB,
SLC7A14, SAMD3, MYL10, RP11-111M22.2, GPM6A, SSTR2, BTN3A2, SIM2, RBM22P2, NOG, USP8, RNF168, KCNJ2, SLC12A3, MARCHF6, LMOD3, CATSPERG, STK31, TAMM41, PKD2L2, MOGAT3, CEP19, HEPACAM, RBM46, RASGEF1B,
FBXO27, ZNG1E, SCYL3, ABC7-42404400C24.1, KNL1, FAM124A, RAD9A, CLEC7A, CCDC150, ZNF26, OR6K1P, OR13I1P, GSDMA, AC000367.1, MYO15A, KLF17, RP3-499B10.3, RP13-93L13.2, SPATA4, TMEM145, PSMC1P11, RPL21P119, GMFB, DAW1, SPINK9,
EEF1A1P31, PLD5, USP9YP3, HS3ST1, ATP5F1EP2, RP11-67P15.1, TRIM73, ZBTB8A, NFATC2IP, UBTFL11, RIPPLY3, CLPS, RP11-44M6.3, DDX43, RGR, CDX1, ZSCAN5B, SINHCAFP3, CLDN18, RP11-50D9.1, WFDC1, RP11-346D6.4, FAAP24, RP11-350G24.2, STMP1,
RP1-34L19.1, ST13P18, GRB14, FFAR1, SETD6, MEIOB, ZSCAN4, HMGN1P14, THG1L, ST13P2, TFAP4, RP11-254G11.1, ATF4P3, TCL1B, OTX2, TRIM60P13, KRT18P46, NUCKS1P1, GPR35, WHR1B, GRIN3B, RP11-292B8.2, OR2R1P, APOOP5, BNIP3P28,
RP1-321E8.5, AC005255.5, CTD-2132H18.5, DYDC1, MYADML, RP11-390M11.1, SEPTIN10P1, KRT16P3, IL1RAPL1, RP11-726G23.12, STRA8, SPATA3, RPSAP36, CCL3L1, RP11-58E21.1, DNAJB5P1, SLC25A14P1, TPTE2P3, TLK2P1, RPL31P61, KRT18P25, TEX14, KRT18P16, AC073900.4, RP1-273G13.1,
RP5-1198O20.5, AC005086.2, AK4P6, KRT18P65, RPS23P8, FRRS1L, RRN3P3, MLANA, SLC3A1, AC092718.1, FBXO48, AL365202.1, BUB3P1, PCYT1B, E2F2, DDX4, GCKR, SENP7, KRT18P55, ACY3, VRK3, CACNA1A, HIF3A, NMUR1, EZHIP,
RPL15P2, KRT18P38, DPPA3, RP11-1396O13.2, RP11-458F8.3, FABP5P11, NLRP3, MTND5P13, SLC2A4, KHDC3L, TNFRSF13C, KCNH6, MATK, KCNJ15, CHST6, TRIM71, C4orf36, PYY, ANKRD55, RPL7AP64, DPPA4, CRX, CCL3, TCEAL5, ZC2HC1B,
SYCP3, RP11-123C21.2, SAG, MAFF, PRXL2C, METTL21A, BTBD7P1, PRAM1, NOP16, RPL17P44, MS4A10, RPL23AP15, CTD-2369P2.10, PCDH9, ZNF723, CIMIP2A, PHACTR1, PTGIR, HMGB1P21, LARS2, RNF122, DOCK8-AS1, DIS3L, ZNF101, GTF2H5,
NDE1P2, TMPRSS12, PRRG3, AC138645.2, HDDC3, RP11-38O23.4, RPSAP48, CCDC24, FAM9B, WIPF3, CYCSP45, PABIR3, COX6B2, AUNIP, KLHL30, ANXA13, ROCK1P1, GPR83, GAPDHP32, CPEB3, SNRPD1, SEC11B, AC091493.1, ATP8B3, CACNA1D,
RP11-694O4.1, CD300E, HMGB1P5, ANKS1B, PPM1K, RP11-570L14.1, ZNF681, EFNA5, RPS6KA6, THAP8, ANP32BP1, AC005281.1, TADA2A, BMPR1B, LCMT2, BPNT1, CDHR2, LGALS14, ZNF320, FGF23, PPP5D1P, MYO16, PLEKHA3, DNAH12, TBXA2R

Transcription factor: LIN28A (lin-28 RNA binding posttranscriptional regulator A)
